Gene set: regulation of bone mineralization (GO:0030500)
Species: Danio rerio
Database: FishEnrichr library GO Biological Process GeneRIF Predicted zscore
Set type: genes predicted for the term from their co-expression with genes already linked to it

Genes (60):
ezra, ifitm5, leg1.1, aicda, kcng4b, dio1, igfbp1a, asah2, mboat4, LOC100149700, shbg, aldh1l1, bmp2a, igf1, erbb3b, esr2b, foxa3, sod1, hnf1ba, cd36, pgrmc1, foxa2, gpx4a, slco1d1, leg1.2,
th2, pth1b, mmachc, sdc2, slc16a7, fhl1b, gata6, cldn15lb, pllp, cat, apoa4b.1, tm4sf5, agt, elovl2, fgf23, hcrt, tfr2, cyp27b1, cyp3a65, tfa, f10, tm4sf4, slc31a1, ush1c, igfbp2a,
fgf19, cxcl11.8, nr5a2, dio2, ifng1r, cxcr2, angptl3, hsd17b4, slc26a3.1, cyp1a
